Organism: Homo sapiens
Source: Gene Ontology annotations
Aspect: biological process
Evidence codes: IEA electronic annotation; ISS sequence or structural similarity

Genes annotated directly (3):
- SIX4 (SIX homeobox 4): involved in, ISS; IEA
- PROX1 (prospero homeobox 1): involved in, ISS PMID:11789987
- SIX1 (SIX homeobox 1): involved in, IEA

GO term: olfactory placode formation
The formation of a thickening of the neural ectoderm in the head region of the vertebrate embryo which develops into the olfactory region of the nasal cavity.
Identifier: GO:0030910
Parent terms: is a ectodermal placode formation; part of nose development; part of olfactory placode morphogenesis
